# JHUEM2

Organism: Homo sapiens
Source: Harmonizome dataset CCLE Cell Line Gene CNV Profiles
Set type: cell line
Association: gene-cell line associations by copy number variation of gene across cell lines
Measurement: copy number variation by microarray

A immortal human uterus-derived cell line cell that has the characteristics: Japanese endometrioid adenocarcinoma. (Cell Line Ontology, CLO_0050874)

High copy number (15):
- ZFAND3 (zinc finger AN1-type containing 3)
- MOXD1 (monooxygenase DBH like 1)
- SPRN (shadow of prion protein)
- SPRNP1 (shadow of prion protein pseudogene 1)
- SYCE1 (synaptonemal complex central element protein 1)
- SCART1 (scavenger receptor family member expressed on T cells 1)
- LINC00965 (long independently transcribed non-coding RNA 965)
- CYP2E1 (cytochrome P450 family 2 subfamily E member 1)
- MTG1 (mitochondrial ribosome associated GTPase 1)
- SFTPA2 (surfactant protein A2)
- YY1AP1 (YY1 associated protein 1)
- FAM66B (family with sequence similarity 66 member B)
- EIF5AL1 (eukaryotic translation initiation factor 5A like 1)
- BEND3P3 (BEN domain containing 3 pseudogene 3)
- LRRTM4 (leucine rich repeat transmembrane neuronal 4)

Low copy number (41):
OSTF1, GRIK3, HERC2, PPP6C, NEIL1, MIR631, MAN2C1, GOLGA6D, GOLGA6C, MIR4313, CIMAP1C, DNM1P35, COMMD4, SNX33, SNUPN, IMP3, CSPG4, PRMT2IP, FBXO22-AS1, FBXO22, UBE2Q2, PTPN9, NRG4, TYRO3P, ETFA, CAVIN2,
ELAVL4, TRPS1, ZNF679, SIN3A, CCZ1, PCNX2, LOC100133091, POMZP3, FRMPD2B, TMEM266, LOC100287704, ZNF733P, ISL2, UNC13C, ARHGAP11B
